Organism: Homo sapiens
Source: ChEA3 tissue library, heart
Content: genes co-expressed with the factor in samples of this tissue

Co-expressed genes (300):
PKNOX2 IKBKB SIDT2 TBC1D20 TPM2 SEC16A SYVN1 ZDHHC5 NDEL1 CC2D1B ACVR1 SRPRA OSBP CYB561D1 COL4A3 ZFYVE1 RUSC2 BLOC1S3 CLSTN1 NT5C2 NPR2 MAPK3 RELA MAN2B2 HGSNAT
CLTCL1 TMEM268 TMEM214 SNX33 HDAC7 BSDC1 ABCC10 NFIX TGOLN2 SKI CTIF BTBD19 ATP6V0A1 KSR1 ERGIC1 PIP5K1C NAGPA FNBP1 MYH15 GRB10 ABCC1 GALNS PIGG STIMATE TMEM131
GGT7 PLBD2 TEX261 PLPPR2 CLPTM1 AP5Z1 PML ERCC5 CMBL TBC1D17 SIRT7 TEP1 CAMKK2 MPV17 PLK3 TBC1D9B EIF4G1 LAMP2 MN1 LTBR CTSA LATS2 NOL6 TBX15 GOLGA2
RASA3 AKT1S1 WBP1L UBAP1 PIAS3 SMG6 TMEM184B RABL2B LRP10 STAT2 DEPTOR IQSEC2 NAGK RMDN3 MBP DDB2 DLGAP4 NCSTN SUPT6H MYO9B FKBP15 TMBIM1 STAT6 NPLOC4 RAB11FIP5
CHAD ZNF213 SMAD3 SFXN3 TATDN2 SCAMP4 FILIP1L RHOBTB1 NDST1 RBCK1 PLOD3 UBE2Z JOSD1 FHL3 PI4K2A SCARB2 MED15 SLC35C1 GNPTG YWHAG LDLRAP1 BHLHE41 PTPN23 CYTH3 GPAT4
CREB3L1 CASTOR3P CNST WSB2 MAPK12 TCTA GAK TICAM1 HECTD3 VPS39 INF2 CALML6 SLC12A4 PLXNA3 SDF4 IL10RB MAN1B1 C11orf24 PLEKHM1 CTTN ELOVL1 CLIP1 SMPD1 NCKAP5L DIRAS2
EHD2 FGFRL1 ANKRD11 TFIP11 TMEM150A ENDOV ASCC2 MAMLD1 CWC25 BACE2 RNF121 LY6G5C TNFRSF1A TMEM43 SLC36A1 CDC42EP1 IQCN PPP1R18 PXN SPRED2 RUNX1 PXDC1 PLCD4 ARSA SCAMP2
USP40 LAMP1 TSHZ3 SLC38A7 NUMBL TIMP2 IRAK1 B4GALT1 ZFHX4 SLC38A12 CHRNB1 TRAF3 DYRK1B ABCB8 TXNDC11 PPARD PPIL2 RAB5C RHBDF2 PIP4K2C TRIM26 TTLL3 ACTN4 ZC3H7A VPS26B
VAMP3 HSBP1L1 STAG3 NDST2 PNPLA6 MYH8 PIGZ MYO1C UBP1 GBA1 TTC7A HDAC4 CLCN7 SHFL RP11-33O4.2 CERCAM BLCAP HFE ARHGAP23 TOR1B ABCF2 KMT5A GPT2 ZDHHC24 TESK1
SGSH LZTR1 ZNF703 COL4A4 ZDHHC8 LBHD1 HEG1 GGCX IDUA OCRL RNF41 FBLN5 TGFBRAP1 ATN1 TMEM233 KLC1 TPD52L2 ZFYVE28 CAPZB SEMA4F DAGLB MGAT4B CEP170B P2RX6 DPAGT1
CACNG8 NCDN GLG1 POU6F1 CHRNA10 HIF1AN TMEM80 ENTREP3 GOSR2 ATP6AP1 IGF2R MYH3 GALNT10 ABL1 TOR1A PPP3R1 RWDD2B CDC42EP2 HDLBP ATP13A1 IRAK4 GRINA MBTPS1 XPO6 MICU1
GOLGA1 DNASE2 TBC1D10B SLC35F6 ABHD15 CNTNAP1 MICAL1 TOLLIP C2CD2L SUMF2 MVP TRIM3 RP11-927P21.5 LIMK2 FKBP9 ZYX AP2A2 NLRP1 CEP104 ATP6V1B2 CARD9 PACS1 MTMR11 MSN MGRN1

Transcription factor: MLXIP (MLX interacting protein)
